TG(18:2(9Z,12Z)/20:2n6/22:6(4Z,7Z,10Z,13Z,16Z,19Z))
Homo sapiens, Harmonizome dataset HMDB Metabolites of Enzymes

Link: http://www.hmdb.ca/metabolites/HMDB52664
Set type: metabolite
Association: protein-metabolite associations by manual literature curation
Measurement: association by literature curation

Genes (34):
APOA1, APOA4, APOA5, APOB, APOC3, APOE, CD36, CEL, CES1, CETP, CPT1A, CPT1B, CPT2, DGAT1, DGAT2, LIPA, LIPC, LIPE, LIPF, LIPG, LPL, MGLL, MOGAT1, MOGAT2, MOGAT3,
MTTP, P4HB, PLB1, PNLIP, PNLIPRP1, PNLIPRP2, PNPLA3, PNPLA4, SLC27A1
